Set: Multiple Sulfatase Deficiency Disease
Species: Homo sapiens
Database: Harmonizome dataset DisGeNET Gene-Disease Associations
Link: https://www.disgenet.org/browser/0/1/0/C0268263
Set type: disease
Association: gene-disease associations curated from genetic association studies
Measurement: genetic association by data aggregation from genome-wide association and other genetic association studies

Genes (10):
ARSA, ARSH, CAT, MTR, OPN1SW, P4HB, PYCARD, SGSH, STS, SUMF1
